Lint-1 (l(3)mbt interacting protein 1)
Drosophila melanogaster, ChIP-Atlas target genes

Method: ChIP-seq peaks within 5 kb of the transcription start site, averaged over public experiments; at most 1,000 genes are listed

Genes ranked by mean peak score (1000):
Corp, CG1636, CG15343, Spt20, Shrm, sgll, CG34384, CG31473, CG2993, CG11095, salr, rst, Spt6, schlank, ths, Ir48c, cv-c, caps, RpL37-1, Tengl3, Tengl2, Tengl1, Sec24CD, cm, CG4593,
sloth2, sloth1, CG3032, CG11843, CG11842, CG11841, CG11837, Snp, CG13501, Grl58a, CG43867, Syx4, kirre, crm, Pura, Cib2, Ttc7, Spt5, RpL11, Fak, EloC, CG17994, bin3, Arl6, Wnk,
CG7173, Eip75B, Smyd4-2, Obp69a, CG32104, nAChRalpha6, Fkbp59, CG4537, CG34183, SP555, CG44001, CG44000, CG33995, CG31650, Rpi, Mthfs, CG9875, CG3500, CG34423, CG34210, Tsf1, betaCOP, CG10909, beat-Vb, CG4607,
mkg-p, PolA1, Tpt, CG13667, ome, CG4914, CG43121, Syngr, CG30485, CG30484, Swim, Tsr1, p130CAS, Rbfox1, Ptpmeg2, CG3106, l(1)G0469, Prp16, CG34253, Ggamma30A, tinc, Odj, CG17801, Alg1, pain,
tou, Egm, Nrt, CG14186, CG14185, wuc, jing, CG42663, pwn, Incenp, Br140, osp, InR, CG8010, Dyrk2, Nhe2, CG9257, CG46307, zfh1, SNF4Agamma, CG3036, CG15625, cyst, ORY, mael,
CG32452, CG32249, CG32248, CG32241, CG14451, CG11370, CG11349, ArfGAP3, pr, neb, fok, CG10730, vir-1, tws, Oatp74D, CG6333, RtcB, Rab9, pyr, CG15506, CG12541, Mur2B, hfw, dor, CG3740,
Con, vilya, ttm50, fs(1)Ya, dwg, CG2712, Fam92, Trm1, CG5446, Rich, Raf, mRpL14, Ddx1, Csp, CG2841, CG11523, DIP-epsilon, CG13982, TTLL6B, TfIIA-L, pll, csw, shv, crq, CG4133,
nkt, GlcAT-P, CG7607, Sgf29, RpL29, CG9752, Arms, CG30392, CG10505, Rsbp15, Cog1, CG4860, norpA, NO66, mRpL33, mei-9, Pde9, Coq8, CG32650, CG3376, CG13577, Vajk4, Camp, Sgf11, Cyp12c1,
Chmp1, CG32202, CG31446, bbc, E(Pc), sgg, CG6465, Phyhd1, yps, Lsp2, Ir68b, CG34241, CG43229, ari-1, Shal, CG9330, CG9231, CG14100, SecS, CenG1A, asl, Vha55, Snx3, Not10, shop,
htk, MED19, CG7430, CG5577, CG5567, mtd, RpS18, plu, PCNA, CG8908, dsb, Fili, comr, CG14877, Svil, CG43693, tex, Sgt1, nac, mRpL1, CG11693, Pcd, Naa40, Kul, CG34296,
CG18731, wgn, St4, sprt, Prosap, PheRS-m, CtsL1, CG42806, CG18568, Rheb, CRMP, CG2931, x16, Pbgs, nop5, Hrb27C, CG32829, CG32100, app, CG11458, hth, Rcd2, Tcs3, mRpS34, Golgin104,
CG33257, klar, CG13891, CG44002, CG31698, CG15404, Picot, CG9932, CG34458, CG34457, ND-13A, Msp300, CG4230, pinta, Nop56, mats, alpha-Est5, alpha-Est4, alpha-Est3, alpha-Est2, prt, CG10254, CG10252, beat-Vc, H,
CG5466, CG15923, mesh, CG1544, bnk, Polr3A, mRpL3, Graf, CG8260, CG5890, CG5886, CG14545, pigs, APC7, sws, sn, Ser8, CG30065, ATP8A, fuss, nAChRalpha3, Zip42C.2, Zip42C.1, chk, CG45092,
RpS28b, l(1)G0320, CG32700, CG14762, LpR1, mRpS6, Cip4, CG33514, CG11342, CG31176, MESR3, IFT46, Atac2, vari, CG9328, Wee1, st, CG42514, CG11357, C3G, dnc, CG31275, Uch, papi, mio,
daed, CG42371, CG34174, CG15386, CG15385, cu, CG18577, Rab30, MME1, mld, Gart, CG31908, CG13625, Acsx1L, Acsx1R, Acsx2, Polr3I, Nprl2, DENR, CG4880, CG4872, Gorab, SPoCk, CG7536, Swt1,
Ada3, RpL26, CG6843, CG3902, arx, Pdp1, CG32365, CG12986, loaf, NTPase, lilli, Torsin, nod, mRpL30, HLH4C, e(y)2, CG32243, CG3081, CG3062, pkm, CG11695, CG10555, Cbp80, Ziz, Obp28a,
Ufl1, mim, Cyp6u1, CheB42c, Ufsp1, CG1943, Xpc, Trpm, CG8152, corn, CG8620, Ccp84Ab, Ccp84Aa, CG15674, CG10321, hry, Sap-r, Cyp4c3, inaE, CtsB, amrt, Osi1, CG1077, Vha36-2, CG13168,
Cam, Qsox1, GstE14, CG4679, CG4676, nej, LRR, Coq9, CG30496, Rpt1, CG30495, CG30491, CG17985, Tsen34, Trl, stc, Mgat4a, CG42507, CG15269, TpnC73F, rogdi, CG7724, CG14618, CG14613, CG12576,
HipHop, CG14073, Cat, CG13868, CG11200, CG18747, Pgant5, CG5828, Ssk, CG42674, CG11883, Uba3, tum, Echs1, CG6553, Ssdp, CG7985, RpL18, Neos, mRpL50, mei-P22, CG14829, BHD, nAChRalpha7, kek5,
ssp6, CG6610, CG6602, CG13295, cnc, ImpE2, Eip63E, scf, Rabex-5, CG4741, CG4707, CG42361, CG42360, Adck1, Psf3, flw, CG13721, CG13720, frc, Coq4, CG32176, CG12229, Rgk3, ASPP, sw,
obst-A, Elp6, Dic1, chb, AsnS, Ac78C, ver, nst, Gcn5, eIF2beta, CG6495, CG17124, Pgd, D2hgdh, bcn92, Trf2, RhoL, phu, CG16779, kni, TTLL4A, piwi, CG12253, CG9886, CG44139,
CG34448, CG34447, CG31948, Pez, Cpr, nuf, nan, ko, ICA69, fray, CG7694, CG10565, ND-B14.7, CG7289, CG15362, CG15356, Tlk, RanBPM, Rala, CG12896, CG12895, wge, Irp-1A, CG13689, CG18371,
m-cup, Mbs, Diap1, Det, CG5292, Smug, L, CG32212, brv1, mnb, Gss2, Gss1, CG6788, CG12985, Lip3, CheA87a, CG7567, CG31041, CG11470, alph, BaraA2, BaraA1, CG30059, CG18278, Stat92E,
DPCoAC, att-ORFB, haf, Rab5, CG9967, RpL4, mino, Boh1, CG12259, BCAS2, Drep1, mub, RpS11, CG8858, mam, yin, olf413, Sec3, COX7B, Polr3G, blot, SLIRP1, Rpt6, Dd, CG1801,
CG1486, anox, CG5418, bun, salm, Flo1, CG8204, CG30466, Cdk5, Uvrag, Drep4, CG31729, CG16824, uri, Nurf-38, nanos, CG5835, CG11779, CG11414, glob1, qkr58E-3, qkr58E-2, qkr58E-1, mRpS29, PolE4,
Pvf1, CG7101, NUCB1, ais, CG32191, CG32187, trk, Mulk, Mob3, CG4957, CG4953, Rpn3, l(2)37Bb, CG10492, CG10470, TfIIA-S, tbrd-1, srp, Pli, Sfp79B, RpLP0, CG7139, CG7133, CG7130, Fancm,
Grip91, g, CG11151, CG11134, Med, CycG, Dip-B, CG9288, CG9286, CG42375, CG8086, Ogdh, Cpr73D, Glut4EF, CG46467, Tat, Shc, aay, VhaAC39-1, CG2930, CG15239, Ptp4E, CG44774, Lst, Prp40,
CG17264, CG17224, alpha4GT1, CkIIalpha-i3, CG30015, CG13896, CG13895, RpL27A, ND-B8, mRpL27, Gs1l, CG15443, Paris, CG15435, SerRS-m, Nagk, Tusp, dsd, ninaE, CG4733, Mlh1, LRP1, CG14757, Pfrx, pcm,
ND-18, ksh, CG14200, CG12204, rept, Pde8, mRpL21, Secp43, St2, mon2, Ibf2, Ibf1, CG8673, CG8668, CG16736, CG16734, CG12375, mthl10, Pkc53E, Wwox, Spn28Dc, gish, GEFmeso, CG42697, CG10927,
Uev1A, Pfdn4, Membrin, UGP, Pdxk, CG34456, CG32040, Svip, Mef2, CG11590, sty, CG5984, loco, Rbp, Pngl, CG6927, CG6136, CG32772, CG14868, Ccm3, Act42A, mtTFB1, crim, CG11658, Ccdc56,
indra, tkv, r-l, dmrt93B, AnxB9, Vha14-1, SPARC, ro, Rb97D, ms(3)K81, Lim3, Impbeta11, fus, Gmppa, CG5500, CG30091, CG17572, CG10700, mxt, mRpS2, Mon1, CG11927, CG44198, CG43050, Trc8,
lsn, CG6569, CG31174, Cby, Mesh1, Cyt-c1L, CG15117, botv, CG7420, CG18131, wash, SmF, EndoG, EndoB, Cyp6g1, CG8860, CG33964, CG13175, Zip99C, RpS8, dgt1, CG7824, CG15514, Cdk4, eg,
CG43895, CG14515, CG11899, Spindly, IFT57, Sox21a, Fatp3, Rab7, LSm3, CG33108, Epp, Trs20, SsRbeta, Pgm1, elg1, CG12118, CG12115, CG12106, CG12057, CG12056, Mco1, MetRS-m, CG43179, CG14841, CG14840,
CG14839, simj, CG8003, CG32066, Adi1, Tmtc2, Task6, Lkb1, CG9588, Surf1, CG9948, CG10077, Uqcc1, Sulf1, SF2, pad, Vps53, Tps1, Psf2, CG17612, kibra, CG7530, Task7, CG44261, betaTub85D,
alpha-Man-IIa, sstn, Plp, GlyRS, Ctps, ed, Pxt, osa, sel, oys, magu, COX7C, COX7CL, CG10737, MFS9, stx, ras, Rift, RhoGAP100F, FeCH, 18w, Snr1, RpL35A, POLDIP2, PEK,
mRpL44, PIG-T, lawc, Acsx3, snu, Sid, CG33346, FASN1, Vps16A, TrpRS, sage, TyrRS, naz, GluRS-m, CG33158, Klp31E, CG5355, Sdc, Sara, Imp, CG9123, Prp5, CG12608, Tango11, LBR,
CG30398, elB, CG14442, CG14441, CG14440, Ten-a, Sox100B, dco, psq, Pde11, Trpgamma, squ, her, grp, Z600, MsrA, gdl-ORF39, gdl, CG7857, CG7841, spag4, Naam, spen, CG14974, CG10359,
CG10357, Rrp40, Eno, CG31937, CG17652, CG17646, Gug, CG6983, Hsp70Ba, CG5608, snRNP-U1-C, Smu1, pon, gukh, euc, dnk, Alms1a, Gapdh2, CG16952, Ptp99A, RpL24, CG7110, CG16957, CG10859, speck,
RhoGAP68F, ND-SGDH, DEF8, CG5645, Atg12, wal, CG13197, CG13196, Pif1B, Pif1A, hng2, CG9839, CG9837, CCT7, Pi3K92E, Lrrk, drn, Drak, CG33235, bond, AGO2, AdipoR, Ugt50B3, CG30440, CheB93b,
CheB93a, CG7907, UBL3, sun, CG8578, CG15914, Reg-2, CG13893, Sec61alpha, Daxx, CG9536, kl-5, Fcp3C, CG3939, CG18508, Slu7, Pkc98E, Cpsf100, beta4GalNAcTB, PRAS40, Reg-5, Orc4, ETH, CG12849, Fas1
